# Macromolecular conformation isomerases (MCISO)

Organism: Drosophila melanogaster
Source: FlyBase gene groups

Polypeptide conformation isomerases (PCISO) (63):
btv, cana, CG10793, CG3339, ck, cmet, cos, Dhc1, Dhc16F, Dhc36C, Dhc62B, Dhc64C, Dhc93AB, Dhc98D, didum, Dnah3, Fign, jar, kat-60L1, Kat60, Khc, Khc-73, Kif19A, Kif3C, kl-2,
kl-3, kl-5, Klp10A, Klp31E, Klp3A, Klp54D, Klp59C, Klp59D, Klp61F, Klp64D, Klp67A, Klp68D, Klp98A, Mhc, Myo10A, Myo28B1, Myo31DF, Myo61F, Myo81F, Myo95E, ncd, neb, ninaC, nod, pav,
Rpt1, Rpt2, Rpt3, Rpt3R, Rpt4, Rpt4R, Rpt5, Rpt6, Rpt6R, spas, sub, unc-104, zip

Nucleic acid conformation isomerases (NCISO) (89):
- abs (abstrakt)
- ais (aramis)
- armi (armitage)
- ath (athos)
- bel (belle)
- Blm (Bloom syndrome helicase)
- BoYb (Brother of Yb)
- Brr2 (Brr2 U5 snRNP complex subunit)
- CG10077 (uncharacterized protein)
- CG10333 (uncharacterized protein)
- CG11403 (uncharacterized protein)
- CG14443 (uncharacterized protein)
- CG1582 (uncharacterized protein)
- CG31368 (uncharacterized protein)
- CG3225 (uncharacterized protein)
- CG32344 (uncharacterized protein)
- CG32533 (uncharacterized protein)
- CG5800 (uncharacterized protein)
- CG6204 (uncharacterized protein)
- CG6418 (uncharacterized protein)
- CG6701 (uncharacterized protein)
- CG7483 (uncharacterized protein)
- CG7878 (uncharacterized protein)
- CG8611 (uncharacterized protein)
- CG8915 (uncharacterized protein)
- CG9143 (uncharacterized protein)
- CG9630 (uncharacterized protein)
- Dbp21E2 (DEAD box protein 21E2)
- Dbp45A (DEAD box protein 45A)
- Dbp73D (Dead box protein 73D)
- Dbp80 (Dead box protein 80)
- Ddx1 (Dead-box-1)
- Ddx56 (DEAD-box helicase 56)
- Dhx15 (DEAH-box helicase 15)
- Dna2 (DNA replication helicase/nuclease 2)
- dpa (disc proliferation abnormal)
- eIF4A (eukaryotic translation initiation factor 4A)
- Fancm (Fanconi anemia group M helicase)
- Gem3 (Gemin 3)
- hay (haywire)
- Hel25E (Helicase at 25E)
- Helz (Helicase with zinc finger)
- Irbp (Inverted repeat-binding protein)
- kz (kurz)
- l(2)37Cb (lethal (2) 37Cb)
- mahe (maheshvara)
- Marcal1 (Marcal1)
- Mcm2 (Minichromosome maintenance 2)
- Mcm3 (Minichromosome maintenance 3)
- Mcm5 (Minichromosome maintenance 5)
- Mcm6 (Minichromosome maintenance 6)
- Mcm7 (Minichromosome maintenance 7)
- me31B (maternal expression at 31B)
- mei-W68 (meiotic W68)
- mle (maleless)
- Mov10 (Mov10 RISC complex RNA helicase)
- mtDNA-helicase (mitochondrial DNA helicase)
- Mtr4 (Mtr4 helicase)
- mus301 (mutagen-sensitive 301)
- obe (obelus)
- pea (peanuts)
- Pif1 (Pif1 DNA helicase)
- pit (pitchoune)
- PolQ (DNA polymerase theta)
- pont (pontin)
- Prp16 (pre-mRNA processing factor 16)
- Prp5 (pre-mRNA processing factor 5)
- pths (porthos)
- rec (recombination-defective)
- RecQ4 (RecQ4 helicase)
- RecQ5 (RecQ5 helicase)
- rept (reptin)
- Rhau (RHAU helicase)
- rin (rasputin)
- Rm62 (Rm62)
- Rs1 (Rs1)
- Rtel1 (Regulator of telomere elongation helicase 1)
- Setx (Senataxin)
- SoYb (Sister of Yb)
- spn-E (spindle E)
- Suv3 (Suv3 helicase)
- Top1 (Topoisomerase 1)
- Top2 (Topoisomerase 2)
- Top3alpha (Topoisomerase 3alpha)
- Top3beta (Topoisomerase 3beta)
- tst (twister)
- Upf1 (Upf1 RNA helicase)
- vas (vasa)
- Xpd (Xeroderma pigmentosum D)

Identifier: FBgg0001730
Parent terms: subgroup of Isomerases (ISO)
Child terms with annotated genes: Polypeptide conformation isomerases (PCISO) (63); Nucleic acid conformation isomerases (NCISO) (89)
